# mammillothalamic tract of hypothalamus

Organism: Mus musculus
Source: Alliance of Genome Resources curated wild-type expression
Aspect: anatomical structure

Genes expressed here (1):
- Cntn5 (contactin 5): (TS28, immunohistochemistry) PMID:28346043

Identifier: EMAPA:37904
Parent terms: is a nerve fiber tract
